GO term: positive regulation of protein monoubiquitination
Species: Homo sapiens
Database: Gene Ontology annotations
Description: Any process that activates or increases the frequency, rate or extent of protein monoubiquitination.
Identifier: GO:1902527
Synonyms: positive regulation of protein monoubiquitinylation; positive regulation of protein monoubiquitylation; up regulation of protein monoubiquitination; up regulation of protein monoubiquitinylation; up regulation of protein monoubiquitylation; up-regulation of protein monoubiquitination
Parent terms: is a positive regulation of protein ubiquitination; is a regulation of protein monoubiquitination
Regulates: positively regulates protein monoubiquitination
Aspect: biological process
Evidence codes: IDA direct assay; IMP mutant phenotype

Genes annotated directly (5):
- UBB (ubiquitin B): involved in, IMP (has input RHOT1) PMID:24660806
- BIRC2 (baculoviral IAP repeat containing 2): involved in, IDA (has input RIPK1; has input RIPK2; has input RIPK3; has input UniProtKB:P57078) PMID:21931591
- FANCM (FA complementation group M): involved in, IMP PMID:29231814
- PEF1 (penta-EF-hand domain containing 1): involved in, IMP PMID:27716508
- PDCD6 (programmed cell death 6): involved in, IMP PMID:27716508
